Disease: Donnai-Barrow syndrome
Species: Rattus norvegicus
Database: Rat Genome Database disease ontology annotations
Description: A syndrome that is characterized by facial and ocular abnormalities, sensorineural hearing loss, agenesis of the corpus callosum, variable intellectual disability, and proteinuria that has material basis in homozygous or compound heterozygous mutation in the LDL receptor related protein 2 gene (LRP2) on chromosome 2q31.
Identifier: DOID:0090144
Synonyms: DBS-FOAR syndrome; diaphragmatic hernia, exomphalos, absent corpus callosum, hypertelorism, myopia, and sensorineural deafness; diaphragmatic hernia, exomphalos, absent corpus callosum, hypertelorism, myopia, sensorineural deafness, and proteinuria; diaphragmatic hernia-exomphalos-corpus callosum agenesis; diaphragmatic hernia-exomphalos-hypertelorism syndrome; diaphragmatic hernia-hypertelorism-myopia-deafness syndrome
Parent terms: is a autosomal recessive disease; is a sensorineural hearing loss; is a myopia; is a syndrome; is a congenital diaphragmatic hernia; is a renal tubular transport disease; is a proteinuria; is a Agenesis of Corpus Callosum
Evidence codes: ISO sequence orthology; ISS sequence or structural similarity

Genes annotated directly (1):
- Lrp2 (LDL receptor related protein 2): ISO from CTD; ISO from OMIM; ISO from ClinVar PMID:12923867; 1 more
